GO term: negative regulation of cytokine-mediated signaling pathway
Species: Canis lupus familiaris
Database: Gene Ontology annotations
Description: Any process that stops, prevents, or reduces the frequency, rate or extent of the cytokine mediated signaling pathway.
Identifier: GO:0001960
Synonyms: down regulation of cytokine mediated signaling pathway; down-regulation of cytokine mediated signaling pathway; downregulation of cytokine mediated signaling pathway; negative regulation of cytokine and chemokine mediated signaling pathway; negative regulation of cytokine mediated signaling pathway; negative regulation of cytokine mediated signalling pathway
Parent terms: is a regulation of cytokine-mediated signaling pathway; is a negative regulation of signal transduction; is a negative regulation of response to cytokine stimulus
Regulates: negatively regulates cytokine-mediated signaling pathway
Child terms with annotated genes: negative regulation of tumor necrosis factor-mediated signaling pathway (12); negative regulation of type II interferon-mediated signaling pathway (2); negative regulation of type I interferon-mediated signaling pathway (11); negative regulation of chemokine-mediated signaling pathway (4); negative regulation of Kit signaling pathway (1); negative regulation of interleukin-4-mediated signaling pathway (1); negative regulation of interleukin-17-mediated signaling pathway (1); negative regulation of interleukin-1-mediated signaling pathway (3)
Aspect: biological process
Evidence codes: IBA biological aspect of ancestor; IEA electronic annotation

Genes annotated directly (4):
- IL36RN (interleukin 36 receptor antagonist): involved in, IEA
- PALM3 (paralemmin 3): involved in, IBA; IEA
- PTPRC (protein tyrosine phosphatase receptor type C): involved in, IEA
- SORL1 (sortilin related receptor 1): involved in, IEA

Further genes annotated to more specific terms (32):
ACKR5, ANXA4, APOA1, BIRC7, CACTIN, CARD8, CCDC3, CNOT7, DCST1, F2RL1, GAS6, GPS2, HSF4, IL1RN, ISG15, METTL3, NLRC5, NR1H4, OAS1, OAS3, OTOP1, OTUD4, PADI2, PARP14, SAMHD1,
SH2B3, SLIT3, STAT2, TAX1BP1, TRAIP, TTLL12, USP25
